enoxacin
Homo sapiens, DSigDB

Evidence: approved drug, PubChem bioassay activity

Targets (1):
- ATP6V1B2 (ATPase H+ transporting V1 subunit B2): IC50 10.0 uM
